# Diffuse Scleroderma

Organism: Homo sapiens
Source: DisGeNET, curated associations
Class: Disease or Syndrome

Associated genes (5):
- HLA-DRB1 (major histocompatibility complex, class II, DR beta 1): score 0.32; ORPHANET; 0 papers
- CCN2 (cellular communication network factor 2): score 0.31; ORPHANET; 0 papers
- IRF5 (interferon regulatory factor 5): score 0.31; ORPHANET; 1 papers
- CAV1 (caveolin 1): score 0.30; ORPHANET; 1 papers
- CCR6 (C-C motif chemokine receptor 6): score 0.30; ORPHANET; 1 papers

UMLS: C1258104
